abnormal sensory neuron morphology
Mus musculus (genes given as human orthologs), Harmonizome dataset MPO Gene-Phenotype Associations

any structural anomaly of cells that innervate an effector (muscle or glandular) tissue and are responsible for transmission of sensory impulses (Mammalian Phenotype Ontology, MP_0000965)

Link: http://www.informatics.jax.org/searches/Phat.cgi?id=MP:0000965
Set type: phenotype
Association: gene-phenotype associations from phenotyping studies of knockout mice
Measurement: association by various assays depending on phenotype

Genes (421):
GDF15, OPA3, CACNA1D, SLC12A7, ETV4, IGF1R, JAG1, TMIE, SLC1A3, KCNMA1, ERCC8, NPHP4, CTSD, BSN, PRSS56, EPS8L2, NPY2R, VSX1, FGF20, POMGNT1, TENM2, VLDLR, ESPN, B3GNT2, MEGF10,
FEZF1, ETV1, TSHR, ZEB1, DNAJC5, FOXN4, NDN, ACTG1, BARHL2, CCL13, ACAN, CELSR1, BACE1, RDH13, LPCAT1, RPL24, FOS, CLN8, FBXO45, ATXN7, PSAP, STRA6, GDF11, TRPC2, DCC,
GAP43, RPGR, EPHB2, TUB, NEUROD1, ASIC3, SLC19A2, BBS1, OR10A2, PANX1, PCDH15, SLC4A3, PDCD1, LRP5, TRIM2, DAB1, BCL2L11, FGFR3, NGF, IGF1, EMX2, NXNL2, NR2E3, ADRB2, SEMA6A,
CASP3, ELMOD1, EBF3, BHLHE23, TULP1, MYO7A, CHRNA10, MYO3A, HS2ST1, C1QTNF5, BARHL1, GNAT2, UCN, GFRA3, FGF10, USH1G, CHD7, KCNQ4, ESR2, UCHL3, GATA3, OPN4, GUCA1A, CACNA1F, RP1L1,
PTPRQ, DST, FSCN2, APOE, LCA5, PTK7, BCL2, SLC12A2, OR10A5, RDX, SAG, SIX1, MYO15A, CRX, AIFM1, BMPR1B, SSTR1, SLC12A6, CNTN2, WDPCP, MIR96, AIPL1, FZD4, PTF1A, NPY1R,
SCARB2, CLCN7, GRK1, ROR2, ERBB2, RORB, PROM1, SLC26A4, KIF5C, NRG1, LAMB2, JAG2, GRID1, TENM3, EPHA5, CLN3, TBR1, NOTCH1, CCKAR, MFSD8, RD3, CNGB3, BMP4, BBS4, MITF,
CHRNA9, FST, DSCAM, FFAR3, RET, L1CAM, SEMA3A, CLDN9, FRZB, GJB6, IRX6, NOG, RPE65, GNB3, BBS12, PDE6A, TRIOBP, COL11A1, BCAR3, SEMA4A, GNAT1, HES5, NAGLU, PTPRF, HOXD1,
GSX2, NTRK2, EBF2, CROCC, TLR4, SLC26A5, DLX5, RLBP1, EGFLAM, NEFH, MCOLN3, POU4F2, CEP290, IRX5, PLXNA2, NMNAT2, HOXB1, COL4A1, GABRB3, THRB, CNGA2, POU4F3, KCNQ1, ATP8A2, LAMC3,
HOXB2, EGLN3, MARVELD2, ATP8B1, PRPH, PDZD7, ATF5, LMX1A, ALCAM, SYNJ2, LGR4, NGFR, LHFPL5, RP1, FASLG, CDH23, ATOH1, BHLHE22, TMPRSS3, EDNRB, CDKN2D, AGTPBP1, NR2E1, MYO6, CCR2,
MFRP, LOC102723475, EFNA5, NRP2, EGFR, GDNF, EGR3, E2F1, PTPN13, HES1, PAX2, NPPC, EPHB1, VANGL2, ADGRV1, VANGL1, RUNX3, SIRT1, LOXHD1, OR8A1, LGALS1, DSCAML1, ELOVL4, CLDN14, RBP1,
GAL, SOX2, PANK2, KCNJ10, MKKS, HEYL, LMO7, GBX1, CRB1, PRPH2, NXNL1, LRTOMT, OTX2, MKS1, CHM, NDP, MPV17, DCHS1, LRP6, SLC6A6, NRL, SORT1, ASCL1, CACNB3, OPA1,
ATP2B2, H2BC11, STRC, CLCN3, EFNA2, OTOF, CDKN1B, GSDME, GNGT1, VAX2, CABP4, HMX3, ATF2, CHL1, NTRK1, SH2D3C, CLCN2, CAMK2A, CNGB1, GNPTAB, TYR, SHC2, SSTR2, MSRB3, RORA,
PFDN5, ARL3, RPGRIP1, MT-ND6, NPR2, SDHD, PDE6C, BDNF, MYH10, HR, RDH12, GFI1, S1PR2, USH2A, ATOH7, SOD1, EPS8, SLC1A1, HOXA2, GFRA2, CLIC5, POLG, IDUA, SMOC1, SYNE4,
OLIG2, FEZF2, NTRK3, AHI1, FAT3, VAX1, EYA1, HMX2, SOX10, CLRN1, CNGA3, RBP3, SRRM4, SERPINF1, GRXCR1, CALCB, PAX8, NTF3, PDE6B, OR10A4, SLITRK6, CDKN2A, ADCY3, PLXNA4, CACNG2,
SCRIB, ERBB4, SUN1, BBS2, KIRREL3, TMC1, RHO, LRAT, CASP2, SLC17A8, NPC1, MAN2B1, BAX, ABCA4, GFRA1, GPR143, PDE6G, NRTN, OPN1SW, ROM1, GABRB2, KIT, SHC1, ITGA8, GNG2,
SLC4A7, ARL6, GARS1, MERTK, ARTN, NTF4, CYS1, CCDC66, LMX1B, RS1, OAT, GUCY2D, KLF7, SEC24B, GPX1, LDLR, NFKB1, MEGF11, NR2F1, MPP4, PROX1, FGFR1, PEX1, SPRY2, ERC2,
GUCY1A1, ALG10, GJA10, THRA, CFH, FAT4, USH1C, ISL1, TECTA, DVL3, WHRN, TTC8, PHOX2B, SAXO6, LAMA2, GABRA5, FBXO2, CLDN11, RELN, ATP1B2, PXDN
